# PE(20:4(5Z,8Z,11Z,14Z)/18:3(6Z,9Z,12Z))

Organism: Homo sapiens
Source: Harmonizome dataset HMDB Metabolites of Enzymes
Set type: metabolite
Association: protein-metabolite associations by manual literature curation
Measurement: association by literature curation

Genes (42):
PLD4, PLA2G3, PLSCR3, PLA2G4A, ATP9A, PLD1, ATP8A2, ATP8B1, NAPEPLD, PLA2G2E, PEBP1, ATP10B, PLSCR1, ATP11A, PLD2, ATP11B, ATP10A, PLD3, PLTP, PLA2G2D, PLA2G5, ABHD4, PEBP4, PLA2G2F, ATP10D,
ATP8B4, PLA2G10, PLSCR5, PLSCR4, PLSCR2, PEMT, PLA2G4B, PLA2G1B, SELENOI, ATP11C, ATP8B3, PISD, PLA2G6, ATP8B2, PLA2G12B, CEPT1, ATP8A1

Link: http://www.hmdb.ca/metabolites/HMDB09391
